Organism: Danio rerio
Source: singleCellBase
Tissue: Pineal Gland

Markers, PMID 31178320 (3):
- dkk3b (dickkopf WNT signaling pathway inhibitor 3b)
- vim (vimentin)
- clu (clusterin)

Cell type: Muller cells, Pineal Gland
Subtypes: Muller glia-like cells
Papers: Agouti-Related Protein 2 Is a New Player in the Teleost Stress Response System
